Transcription factor: ASCL5 (achaete-scute family bHLH transcription factor 5)
Species: Homo sapiens
Database: ChEA3 tissue library, lung
Content: genes co-expressed with the factor in samples of this tissue

Co-expressed genes (300):
RP11-195F19.5, NRN1L, DHH, TPTE2P5, HIGD2B, RP11-566F5.2, CH17-262O2.2, MARK3P1, SLC9A5, RP11-385M4.3, EIF4E2P1, GABARAPL3, TAS2R40, CH17-385C13.2, CICP22, KLHL2P1, ENPP7P2, IGKV2D-24, ENO4, RP5-966M1.7, METTL1, RP11-293B20.2, IDSP1, RP11-540D14.8, ZPR1P1,
PYY2, FBXL22, AC092835.2, MBLAC1, TPBGL, GTF2IP3, HSD3BP5, MATN1, RP11-353N4.5, TSPEAR, RP11-342F17.2, PDE4DIPP4, PKMP3, RP11-145E5.5, IGHV3OR16-10, STRIP1, YTHDF3, IGHV4-28, RP11-91K8.4, PRIM2, RP11-507K13.4, TMUB2, RP11-763B22.3, RP1-47A17.1, FAM86FP,
NUS1P2, AC090774.2, FAM151A, RP11-407P15.1, BMS1P7, ZNRF2P2, CT62, AC213203.1, IFITM4P, HCG27, OR52V1P, AL450992.6, TRIM26BP, CR848007.2, CTD-2285G11.1, AC131097.4, COX7BP2, RP11-81A22.5, RP13-210D15.4, RP11-84A14.6, DEFB109B, RP11-551L14.8, RP11-741G21.1, TMEM52, CCL27,
CYP4A26P, RHOXF1P1, FAM25BP, CLDN34, CDRT15, RP11-131M6.1, CTC-312O10.2, RP11-508N22.9, RP11-1281K21.2, WASHC2FP, RP11-402G3.5, GPR79P, XX-FW81066F1.2, LGALS9DP, RP11-481L19.3, FXYD6-FXYD2, OR6U2P, AC007272.3, RP11-672F9.1, GRIFIN, HCG22, BCRP1, RP11-481L19.2, AC010642.2, ECHDC3,
OR5BK1P, RP11-1223D19.2, RP13-228J13.10, FAM74A3, RP11-402G3.3, PFN1P4, NIPA2P1, MRPL35P3, RP11-727A23.8, FAM25A, PTP4A1P6, KRT1, REG3G, CSPG4P5, RP1-172H20.4, RP11-690I21.3, AC097713.5, RP3-511B24.5, AC073464.7, AC055876.1, OR7E101P, RP11-346J10.2, INHCAP, BMS1P21, OR10AB1P,
OR52H2P, RP11-403I13.4, OR5E1P, CHCHD4P5, RPL23AP34, RP11-403I13.9, SPINK7, MED28P8, CEACAM20, OR8T1P, BMS1P4, OR6E1P, AC005779.2, RP5-937E21.8, RP11-250H24.2, RP11-729L2.2, CCDC196, ENPP7P7, RP11-644F5.15, GPAA1P1, KRT18P60, ZNF512, AC009120.3, ETDB, RP11-15B24.3,
PDZK1P1, RP11-848G14.2, AC004381.8, RP11-303G3.6, RP11-586K12.13, GS1-124K5.8, OR2A42, AQP2, ENPP7P5, OR5BT1P, NUP210P3, AC018804.6, OR5BA1P, FAM238A, RP11-166B2.1, RP13-210D15.9, RP11-403P17.5, ADAM21, CTC-250P20.2, RP11-368M16.7, RP11-477J21.2, KRTAP5-2, OOSP1, RP11-613H2.1, ACSM5P1,
FAM91A1, FIGNL2, BP-2171C21.2, PGBD4P3, RP11-27I1.4, RP13-644M16.4, OR2A1, TDH, RP11-166N6.3, LY6L, ALX3, RP11-141C7.2, RP11-752G15.4, RP11-645C24.4, SIGLEC22P, BMS1P3, RP11-274B21.13, AC007283.4, RP11-382B18.5, CYP2G1P, PFN1P6, AC093063.2, C14orf180, RP5-1173I20.1, CTD-2649C14.1,
TTC36, RP11-192N10.2, AGAP13P, OR56B4, CTD-2410N18.5, RNF186, SAPCD1, RP11-23J9.7, AC073135.8, CICP6, RP11-262H14.5, RP11-100G15.12, CATSPERZ, RP11-343C2.7, RP11-506K19.1, CDRT15P1, RP11-157L3.6, GOLGA8M, SPATA20P1, ZNF324B, PLGLA, PPP1R2P4, RP11-605P22.1, PCBP2P1, UGT2B10,
KRT8P47, ANKRD62P1, ESRRAP2, PFN1P3, RP11-576N17.3, RP11-322N21.2, RP11-702H23.2, RP11-369J21.13, RP11-23J9.6, DPYS, RP11-113C12.4, RP11-435I10.5, TSSK2, ZBTB45P1, RP11-343C2.9, RP11-123K3.4, H3-7, ENPP7P4, TUBA3E, ZBTB32, CTD-2313N18.7, RP11-182J1.14, TMED11P, RP11-392E22.5, RP11-231C14.6,
DDN, DPPA2P4, MYH7, TMEM61, IGHE, HMGN2P28, MBL3P, AC114737.3, PFN1P8, DEFB109A, FUT4, RPS21P4, RP11-74M13.5, MRPS6P2, ULK4P3, RP11-686G8.1, CHUK, TUBA1B, TSSK1B, AC018735.1, RP11-505K9.4, CTD-2562G15.2, RP11-497H16.7, LMO7DN, VENTXP6,
RSU1P3, RP11-1280N14.3, PLGLB2, RP4-665N4.4, SULT1A3, RP11-106M3.2, RNF2P1, ULK4P2, LINC02881, C19orf81, AC005041.11, FAM86HP, DPPA2P3, RP11-986G18.3, AC243587.1, HMGN2P5, CYP4F25P, GKN3P, AC023908.1, RP11-795F19.5, C5orf67, INS-IGF2, SNX18P26, RP11-301M17.1, RP11-266K4.1
